Organism: Danio rerio
Source: Alliance of Genome Resources disease annotations
Evidence codes: IEA electronic annotation

Associated genes (2):
- oxr1a (oxidation resistance 1a): implicated via orthology, IEA based on OXR1 (Hsa), mtd (Dme)
- oxr1b (oxidation resistance 1b): implicated via orthology, IEA based on OXR1 (Hsa)

Disease: cerebellar hyplasia/atrophy, epilepsy, and global developmental delay
A syndrome with a cerebellar malformation as a major feature characterized by cerebellar hypoplasia, bilateral retinal pigmentary changes, intellectual disability that can range from mild to moderate and pronounced language development delay. It presents with early developmental delay, central and peripheral non-progressive visual impairment or asymptomatic retinal changes, hypotonia, non-progressive ataxia and nystagmus.
Identifier: DOID:0070339
Synonyms: ISOLATED CEREBELLAR HYPOPLASIA/AGENESIS; OXR1-RELATED CONDITION
Parent terms: is a cerebellar hypoplasia; is a syndrome
